Set: des
Species: Homo sapiens
Database: Harmonizome dataset GeneRIF Biological Term Annotations
Description: desmin. This gene encodes a muscle-specific class III intermediate filament. Homopolymers of this protein form a stable intracytoplasmic filamentous network connecting myofibrils to each other and to the plasma membrane. Mutations in this gene are associated with desmin-related myopathy, a familial cardiac and skeletal myopathy (CSM), and with distal myopathies. [provided by RefSeq, Jul 2008] (NCBI Entrez Gene Database, 1674)
Set type: biological term
Association: gene-biological term associations from literature-supported statements describing functions of genes
Measurement: association by literature curation

Genes (12):
AR, C5AR2, CXCL8, CYP2C19, DEGS1, DES, ENO1, ITGA2B, ITGB3, RUNX1T1, THBS1, VKORC1
